# AMPHOTERICIN B

Organism: Homo sapiens
Source: Enrichr library DGIdb Drug Targets 2024
Set type: protein targets of a drug or compound
Resource: https://dgidb.org/

Genes (9):
TNF CYP2D6 TGM2 RLN2 CYP2C9 PC CYP2B6 CYP3A4 CYP1A2
